Organism: Homo sapiens
Source: Gene Ontology annotations
Aspect: biological process
Evidence codes: IBA biological aspect of ancestor; IDA direct assay; IEA electronic annotation; IMP mutant phenotype; ISS sequence or structural similarity

Genes annotated directly (19):
- GRK2 (G protein-coupled receptor kinase 2): involved in, IDA PMID:39138140; IEA
- SETD7 (SET domain containing 7, histone lysine methyltransferase): involved in, IDA PMID:27146893
- HHAT (hedgehog acyltransferase): involved in, IDA PMID:18534984; IDA PMID:31875564; IDA PMID:34112694; IEA
- UCHL5 (ubiquitin C-terminal hydrolase L5): involved in, IMP PMID:28992318
- CDK1 (cyclin dependent kinase 1): involved in, IDA PMID:31279575
- SCUBE2 (signal peptide, CUB domain and EGF like domain containing 2): involved in, IDA PMID:19480626; IDA PMID:22677548; IDA PMID:22902404; IDA PMID:35231446; 1 more
- DCDC2 (doublecortin domain containing 2): involved in, IMP (occurs in hippocampal neuron) PMID:21698230
- SFRP1 (secreted frizzled related protein 1): involved in, IMP PMID:17035233
- DRC4 (dynein regulatory complex subunit 4): involved in, ISS; IBA; IEA
- GAS1 (growth arrest specific 1): involved in, IDA PMID:35231446
- SMO (smoothened, frizzled class receptor): involved in, IEA
- SHH (sonic hedgehog signaling molecule): involved in, IDA PMID:19561609; IDA PMID:24342078
- ULK3 (unc-51 like kinase 3): involved in, IDA PMID:19878745; IDA PMID:20643644; IDA PMID:31279575
- POR (cytochrome p450 oxidoreductase): involved in, IEA
- ULK4 (unc-51 like kinase 4): involved in, IDA PMID:38096226; IEA
- STK36 (serine/threonine kinase 36): involved in, IDA PMID:38096226; ISS; IEA
- ISL1 (ISL LIM homeobox 1): involved in, IEA
- DYRK2 (dual specificity tyrosine phosphorylation regulated kinase 2): involved in, IDA PMID:38968120
- MAPK1 (mitogen-activated protein kinase 1): involved in, IDA PMID:35831023

Genes annotated directly: involved in, ISS (8):
ARMC9, BOC, CIBAR1, KIF3A, KIF7, RAB34, SMURF1, TTC23

Genes annotated directly: involved in, ISS; IEA (15):
- TEDC1 (tubulin epsilon and delta complex 1)
- TMEM216 (transmembrane protein 216)
- ARRB1 (arrestin beta 1)
- TUBD1 (tubulin delta 1)
- TEDC2 (tubulin epsilon and delta complex 2)
- CDON (cell adhesion associated, oncogene regulated)
- CYP27A1 (cytochrome P450 family 27 subfamily A member 1)
- TXNDC15 (thioredoxin domain containing 15)
- CCDC66 (coiled-coil domain containing 66)
- HSD11B2 (hydroxysteroid 11-beta dehydrogenase 2)
- SMURF2 (SMAD specific E3 ubiquitin protein ligase 2)
- EVC (EvC ciliary complex subunit 1)
- ARRB2 (arrestin beta 2)
- DLG5 (discs large MAGUK scaffold protein 5)
- PDCL (phosducin like)

GO term: positive regulation of smoothened signaling pathway
Any process that activates or increases the frequency, rate or extent of smoothened signaling.
Identifier: GO:0045880
Synonyms: positive regulation of hedgehog signaling pathway; positive regulation of hh signaling pathway; positive regulation of smoothened signalling pathway; up regulation of smoothened signaling pathway; up-regulation of smoothened signaling pathway; upregulation of smoothened signaling pathway
Parent terms: is a regulation of smoothened signaling pathway; is a positive regulation of signal transduction
Regulates: positively regulates smoothened signaling pathway
